# blau syndrome

Organism: Homo sapiens
Source: Harmonizome dataset DISEASES Text-mining Gene-Disease Association Evidence Scores
Set type: disease
Association: gene-disease associations from automated text-mining of biomedical literature
Measurement: association by text-mining

An autosomal dominant disease characterized by familial granulomatous arthritis, uveitis and skin granulomas caused_by NOD2/CARD15 mutations. (Human Disease Ontology, DOID_0050678)

Genes (27):
NOD2, NOD1, NLRP3, ATN1, SPG7, MEFV, PSTPIP1, IL1RN, PSMB8, NLRP12, TLR2, RIPK2, BBOX1, CARD17P, NAIP, IL1B, MVK, MYD88, PTMS, IL1R1, TLR4, TNFRSF1B, BIRC2, BIRC3, TNF,
NELFCD, CD68
